GO term: positive regulation of skeletal muscle satellite cell differentiation
Species: Bos taurus
Database: Gene Ontology annotations
Description: Any process that activates or increases the frequency, rate or extent of satellite cell differentiation.
Identifier: GO:1902726
Synonyms: up regulation of satellite cell differentiation; up-regulation of satellite cell differentiation; upregulation of satellite cell differentiation
Parent terms: is a positive regulation of skeletal muscle cell differentiation
Regulates: positively regulates skeletal muscle satellite cell differentiation
Aspect: biological process
Evidence codes: IEA electronic annotation

Genes annotated directly (1):
- KAT8 (lysine acetyltransferase 8): involved in, IEA
